# UMRC7

Organism: Homo sapiens
Source: Harmonizome dataset DepMap CRISPR Gene Dependency
Set type: cell line
Association: gene-cell line associations by sensitivity of cell line to gene knockdown
Measurement: relative cell proliferation

Renal Cell Carcinoma cell line (Cancer Dependency Map)

Genes (943):
CDH6, NAPEPLD, PCDHGA9, CRB3, NHERF1, CLCN4, NFIL3, SENP2, PDE6A, DDX60L, B4GALT5, PHKA2, PALS1, EPB41L5, NTF3, DENND2B, FCN1, KLHDC3, ZFP42, CNN3, PPP1R12B, NUDT16, DENND1B, SIAH1, TTC38,
MUC12, MAPKAPK2, MTMR3, RTN2, AFDN, AXL, SENP1, OR2L3, EFNA1, TNFAIP8, PLA2G15, OR1L6, SGCZ, PCNX2, TEX38, LGALS8, TPO, PCDHGA8, S100A4, DRD3, OR2G3, TBC1D10A, RAI14, BTBD3, CDH15,
SMYD2, GPRC5C, OR5K1, TAPBPL, RAB6B, ARFIP2, SLC30A3, USP38, SETD3, MB21D2, MTUS1, AMN, ZNF600, DPP10, EMILIN1, DCAF17, IL6, TMEM204, SEPTIN9, CDH18, TGFBR3L, DSCAML1, HECTD2, MYOF, EFNA5,
DOCK7, HEXA, KLF6, C6, TRIM49B, LMCD1, UGT1A4, DDX53, SH2D3A, OR52K1, NR1I2, ADAP1, ABRACL, OR52J3, ASB4, OR6C3, ARHGEF12, ATG4C, RGS8, TRIM32, SRPX2, PDE3A, CCDC7, LNPK, ZNF579,
LPP, GJC2, ZNF266, AGBL2, CHSY3, MAPK12, ZKSCAN2, MYL7, SBNO2, RASSF1, SLC39A5, LECT2, SEC61A2, ADGRL3, PPP2R5B, FGGY, BCL10, TRIM4, ARMC8, PCLAF, TMED7, RLN1, RIN2, FUT6, CREB3L2,
AKAP10, GNB2, C6orf118, FAM216A, RTL8B, CLK4, NRG1, PLEKHA5, EREG, CARHSP1, PON1, SOX14, UBQLN3, CARD10, PRKAR1B, C3orf52, GCNT2, PTPRT, PCDHA13, MINDY4, ESRRB, IL1B, GARIN4, RNF185, SOWAHA,
PIK3CB, PARD3, PRR4, CST9L, WDFY2, GABARAP, PCDHB15, NFAM1, KYAT3, DNAJC25, RNF166, TMEM108, CYREN, UNC45B, CD200R1, PLIN4, ZMIZ1, ZBTB24, LRFN5, DTX2, STK3, CACNB4, TP53BP2, CPNE9, IGF2,
LRMDA, TGFBI, OTUB2, PANX3, SMPDL3B, SEC14L4, LILRA2, GSC, ZNF319, PGK2, TRIO, FBH1, ARPC5, DNAJC5G, H4C7, PNLIP, TUSC1, IWS1, KCNJ5, PDZRN3, LRRC57, KCNN1, ZKSCAN3, GUF1, PDGFA,
HOXB7, HDLBP, GSPT2, SLURP2, TTC33, DEK, AKR1A1, TIGAR, IFNW1, GLYATL3, CAMK2D, PTGFR, POMGNT1, PAX8, HAO1, NPS, CD83, PDE11A, CLEC2L, MGP, ENKD1, LIMK2, HCLS1, GLIS3, UGCG,
AFF4, RAB14, AQP3, SCML2, KCNS3, COL11A1, BANK1, PKP2, COL9A3, MRC1, UGT2A3, NAGS, ERCC6L2, ATP1A4, CIB1, RDH14, KRT86, IGSF22, CCR5, LIF, LAP3, WDR47, OR8B4, KMO, INSYN2B,
KLC1, HPGDS, ACSL4, KRTAP21-2, METTL24, HOOK1, SSMEM1, TRPC3, GCAT, NUMBL, APLF, SLC3A1, FOSL2, RASSF8, TSGA13, FBXO44, KIF21B, MUC17, FAM13C, CDH19, HUNK, DVL1, MPZL2, MALL, DRD1,
PIGU, CHD7, KLHL20, ZBTB20, KAT2B, IFIT2, FGL2, BICDL1, APOBEC3B, GSK3A, MAP7D2, P3H1, PDPR, TMTC3, GDF5, PCDHGA12, PLXDC2, SLC37A1, ADCY8, RPUSD1, ANTKMT, THEM4, ZNF764, LANCL3, TRIM25,
SPIRE1, GLRB, NLGN4X, SELENOW, DRC11, PHACTR4, SIGLEC7, TCERG1L, HTRA3, TBC1D5, CPEB4, EDEM1, IZUMO1, GDF1, TAB3, RTL6, PARD6B, LRP3, OPRK1, TUBAL3, PSG1, KCNG3, FDXACB1, MYNN, CARD18,
ADCK2, RAPGEF1, ADAMDEC1, SLC26A9, OR4X1, SLC34A1, ACSM1, ATPAF1, ART1, TOMM20L, ASF1A, DSC2, DEFB114, HNRNPUL2, BIK, DENND2C, LGMN, KRT20, ERI2, ASNSD1, SH3GLB2, RAB4A, DAB2, ZNF770, KRTAP20-1,
PPP2R5A, ARK2C, ADGRE3, PCYOX1, GDAP2, PAK5, PSD, MIDN, MLIP, NRBP2, A2M, CFAP70, GPR156, ZFAND3, RBM46, PKDREJ, HEATR5B, TRPV5, PCDHB8, SERF2, PAQR5, TMC6, DTNBP1, OR8G5, CCDC167,
ABCG4, CLEC12B, GCNT1, G6PC2, GPR50, TMEM102, HOXC6, POU3F3, GNG5, CCL3, FRG2B, DMD, RAB38, TMEM185A, BCAN, CRK, HIF1AN, SEMA4B, TPM1, ACTL10, RAB11FIP1, SFXN4, LIN9, HOMER3, ALPK1,
NIPA2, CHST2, NRG3, RMDN1, ADGRE1, EFCAB13, PRDM6, SYT3, RIMKLB, USP26, ZNF428, ZNF229, TNS3, ITGB3, GBP2, LZTS1, STXBP4, CDC50A, TBXAS1, ZCCHC10, CTNNA1, PURG, ANKFY1, CD1A, BTN1A1,
PROK2, KCNMB1, PCARE, TMSB15A, STK32B, FANCD2OS, RUNDC3B, SLCO4A1, TLL2, SSR3, CDV3, REC114, GALNTL6, ZNF326, LCP2, CDH2, MYL4, LAMB2, BANF2, LRRTM1, CHD9, GUCA1C, CAMK1D, C11orf65, MME,
PDCD4, MAP6D1, TMEM45A, NTN1, OR8H1, ZHX3, C18orf32, KRTAP29-1, DCAF4L2, DRD5, PCDHGB1, SHISA3, BTNL3, LRP1, VEZF1, CRB1, VANGL1, KCNH8, SLC43A2, OR51D1, VGF, SLC30A7, FAM117B, RIF1, EEF1E1,
KRT39, CPNE3, JAG1, ZBTB42, TNKS, ARHGAP20, SCN10A, SLC46A3, TEKT2, ASB3, TMIGD3, CCK, C18orf54, PTPN1, ZNF528, OLFM3, CHRNA9, ARFGEF2, ELOVL3, GDF7, DDIT4L, UBXN1, PDXP, HNF1B, KLHL42,
CPLX4, RGPD4, SSTR1, C5orf15, CTNND2, PDS5B, GMNC, PSAT1, SPTB, PCDHGA3, HINT3, CDC34, QTMAN, AGMO, GDNF, ZNF816, CCDC186, IRGC, ZC3HAV1, IL7R, GNAO1, ANKRD6, CALCB, C2CD4D, CEACAM21,
SRGAP3, MEIOC, FBP1, IER5L, WDR89, MTHFD1L, CDH17, BTBD1, PDZRN4, DYNLL2, CAPN10, ZNF354B, SELENOV, LY75, ASGR1, BRDT, ASPRV1, PCDHA3, AMMECR1, RNF19A, LRRN4, PIWIL2, CHRAC1, USP43, AKAP7,
MARCKS, ADGRG7, KRTAP10-3, GPR27, SIL1, KMT2C, KMT5B, CRY2, ARF3, RHOJ, NEDD9, PTPRG, LRCH3, RNF41, PPTC7, LRP2, KLHDC1, GCC2, DNAH3, KAZALD1, TMEM158, ESAM, IGSF9B, PANX2, SULT2B1,
UAP1, LILRA4, TAS2R19, KCNIP1, BCL9L, NEB, VPS26C, A4GALT, SLC25A42, MAPKAP1, OGG1, SLITRK4, CP, ALX4, PIK3CD, ERLIN1, TOP2B, CTNNAL1, USH2A, PODXL2, PRMT6, DELE1, SLC25A24, TYW3, SLCO1B3,
TAGLN2, PCDHGA7, GJB4, ATXN7L3, DEFB129, RAB11FIP5, SGCE, PYDC1, SPSB3, LOXL2, GADD45B, GSTM3, CCKAR, GRXCR1, ERMAP, PMAIP1, PPP1R17, LONRF1, COL21A1, WDR17, C1QTNF6, LHCGR, RGS4, OR8B8, CBLC,
ELOVL1, RDH10, TEAD1, TAFA1, IRF2BP1, ST3GAL6, CD160, CEP170B, APOM, KLK10, SNX1, SCN3B, HSD17B4, TAS2R16, CLDN19, RIPPLY2, SOAT2, SCYL3, SPOCK1, ZKSCAN4, CEP104, UCN, HSBP1L1, ELF4, TMC5,
CT47B1, SLC25A27, TSPAN4, RABL6, RUNX3, MICAL2, RUBCN, NTMT2, MAP7D3, MYLK, CDC42EP4, FES, SYN3, CADM1, STS, TENT5D, PLEKHG6, GPR62, SERAC1, PTPN13, TBX5, RILP, CTDSP1, ANO3, GJA5,
C17orf75, EN2, PRM1, CLNK, SMG8, EAF2, CRHBP, MID1, GSTM5, NHERF2, DSE, GGA2, OTOF, PCDHB12, EMX2, SNTB2, UTRN, TMEM170B, VAV2, POGLUT3, OR10J5, PIAS2, DUXA, ID2, EGFL7,
BPIFB4, MMEL1, ACER2, PTGES3, RO60, KMT2E, PCMT1, ROR1, TTLL1, ELMO2, RUNX2, PCDHGB3, CHODL, KMT2A, POLR3D, ACP2, DUOX2, SIRT3, RTL10, CIDEC, KCNMA1, NUP188, C1GALT1, SLC35A3, CFAP46,
ZNF26, SEMA4D, LIPH, RAB22A, SNCB, MSRB1, AQP4, MAGEB3, PIGT, WDR83OS, IDH3G, L3MBTL1, LMNTD2, CTNNA3, FBXO3, SLC14A2, GLTPD2, TRPV1, ARSD, GABRA3, CALN1, OR2G6, CNNM3, EPB41L4A, OR1J1,
MACF1, SPTBN5, KCNRG, CHCT1, TSLP, NBEA, TBC1D9B, A4GNT, ADAM19, EPB41L1, GIMAP5, PKNOX2, SLC16A13, CIMAP3, PABIR3, RIPOR1, NCKAP5L, SEMA6A, HLA-G, COL22A1, RRP36, SEPTIN14, UGGT2, ZNF205, KRTAP19-7,
HECTD1, TMEM40, PFKFB2, CEP43, KAT6B, TANGO2, IGF2BP2, CLK2, SCN2B, SAMD4B, GPR75, POMT1, CEP70, MLH1, LAMA4, CSDE1, RLF, CPS1, GFRA2, NKX3-1, GFY, CPTP, ADGRA2, VCPIP1, MLLT6,
HPCAL4, HSF4, AP3B1, LTAP1, OXCT2, EIF4A2, BRSK1, CIMIP1, KCNS2, ANKRD33B, BSN, FUT2, HOXD4, OR51Q1, TMEM45B, NUDT11, YWHAG, SP2, IL5RA, COG2, ZNG1A, MAP3K13, SLC67A1, PALLD, KCNJ13,
RPL10L, BRPF1, RASL11A, VAT1L, OR2K2, DZANK1, ZNF621, PGM1, PGAP3, OLFM4, RBM47, KRTAP4-9, PTPRM, TAAR8, UHRF2, TNFRSF14, ERAS, ZNF18, ANGPT1, PIK3C2G, CDR2L, PRKAR1A, ATP10B, TMEM177, TMEM255B,
KCND1, GNAL, SELP, ZNF415, TM2D2, B3GALT5, PEX11B, SRSF12, TNNI3K, AMDHD1, FAM171B, PRRG3, TIPARP, WASHC3, SCP2D1, LGALS16, MORC1, C4BPB, OR4F15, PGR, DEFB115, KIR2DL1, PPM1D, XPC, CDC42BPA,
POGLUT2, FGFR1OP2, ARHGEF37, CD300E, DNAH5, KMT5C, BIRC7, TFPI2, VRTN, DPF1, VCL, CDNF, IFNA1, ABI1, SLC24A4, CSPG4, NCOA6, MEAF6, IL31, ZNF804B, TXLNB, RBP4, APH1A, TH, PCDHGA2,
FBXL8, MAF, SCN9A, FKBP1B, UPK3A, ACVR1, C1orf146, WDR59, TAGLN, IMMP1L, C17orf107, FAM204A, ABR, TCEA2, ARSH, RHOBTB2, EXOC2, TMEM178B, RDX, RICTOR, LNP1, TTC8, MSL1, ATP2C1, DENND1C,
CBR4, VKORC1, TUBB6, DLGAP4, DAG1, BDKRB2, ZNF507, PKN2, PPP2CB, SPTY2D1, VPS26B, FMO3, ARHGAP4, C2CD2, PDP1, AKR1B15, SLC5A4, CBLL1

Link: https://depmap.org/portal/cell_line/ACH-001688
